Organism: Sus scrofa
Source: Gene Ontology annotations
Aspect: cellular component
Evidence codes: IEA electronic annotation

Genes annotated directly (3):
- KANSL1 (KAT8 regulatory NSL complex subunit 1): part of, IEA
- KANSL1L (KAT8 regulatory NSL complex subunit 1 like): part of, IEA
- ATF2 (activating transcription factor 2): part of, IEA

Further genes annotated to more specific terms (30):
- MEAF6 (MYST/Esa1 associated factor 6)
- ACTB (actin beta)
- EPC1 (enhancer of polycomb homolog 1)
- ACTL8 (actin like 8)
- KANSL3 (KAT8 regulatory NSL complex subunit 3)
- KANSL2 (KAT8 regulatory NSL complex subunit 2)
- MSL1 (MSL complex subunit 1)
- ACTL6A (actin like 6A)
- HCFC1 (host cell factor C1)
- MSL3 (MSL complex subunit 3)
- VPS72 (vacuolar protein sorting 72 homolog)
- KAT8
- ACTE1 (actin epsilon 1)
- YEATS2 (YEATS domain containing 2)
- EP400 (E1A binding protein p400)
- PHF20 (PHD finger protein 20)
- EPC2 (enhancer of polycomb homolog 2)
- KAT5
- ACTBL2 (actin beta like 2)
- BRD8 (bromodomain containing 8)
- MBTD1 (mbt domain containing 1)
- YEATS4 (YEATS domain containing 4)
- MCRS1 (microspherule protein 1)
- DMAP1 (DNA methyltransferase 1 associated protein 1)
- MRGBP (MRG domain binding protein)
- OGT (O-linked N-acetylglucosamine (GlcNAc) transferase)
- MSL2 (MSL complex subunit 2)
- PHF20L1 (PHD finger protein 20 like 1)
- ING3 (inhibitor of growth family member 3)
- MORF4L2 (mortality factor 4 like 2)

GO term: H4 histone acetyltransferase complex
A protein complex which is capable of H4 histone acetyltransferase activity.
Identifier: GO:1902562
Parent terms: is a histone acetyltransferase complex
Child terms with annotated genes: H4/H2A histone acetyltransferase complex (20); NSL complex (10); MSL complex (4)
